# congenital secretory chloride diarrhea 1

Organism: Drosophila melanogaster
Source: Alliance of Genome Resources disease annotations
Evidence codes: IEA electronic annotation

A secretory diarrhea characterized by excretion of large amounts of watery stool containing high levels of chloride, resulting in dehydration, hypokalemia, and metabolic alkalosis that has material basis in homozygous mutation in the SLC26A3 gene on chromosome 7q22-q31.

Associated genes (1):
- Prestin (prestin): implicated via orthology, IEA based on SLC26A3 (Hsa), Slc26a3 (Mmu)

Identifier: DOID:0060296
Synonyms: congenital chloride diarrhea; congenital chloride diarrhea, Finnish type; congenital chloride diarrhoea Finnish type; congenital chloridorrhea; congenital secretory chloride diarrhoea 1; congenital secretory diarrhoea, chloride type
Parent terms: is a secretory diarrhea; is a autosomal recessive disease; is a congenital diarrhea; is a inherited metabolic disorder
